Therapeutic Target Database, literature-reported target

Drugs by highest clinical status
Investigative: 1,9-dideoxyforskolin (blocker (channel blocker)); diBA-(5)-C4 (blocker (channel blocker)); IAA-94 (blocker (channel blocker)); DCPIB (blocker (channel blocker)); GTPgammaS (activator); 9-anthroic acid (blocker (channel blocker)); NPPB (blocker (channel blocker)); DIDS (blocker (channel blocker))

Class: Chloride channel
Target: Volume regulated chloride channel (VRAC)
